pigment granule organization
Rattus norvegicus, Gene Ontology annotations

A process that is carried out at the cellular level which results in the assembly, arrangement of constituent parts, or disassembly of a pigment granule.

Identifier: GO:0048753
Synonyms: pigment granule organisation
Parent terms: is a vesicle organization; part of cellular pigmentation
Child terms with annotated genes: eye pigment granule organization (1); melanosome organization (19)
Aspect: biological process
Evidence codes: ISO sequence orthology

Genes annotated directly (3):
- AABR07028902.1: acts upstream of or within, ISO
- Bcl2 (BCL2, apoptosis regulator): acts upstream of or within, ISO
- Lyst (lysosomal trafficking regulator): acts upstream of or within, ISO

Further genes annotated to more specific terms (17):
Abcb6, Ap1m1, Ap3b1, Apoe, Asip, Bace2, Bloc1s3, Bloc1s4, Gpr143, Hps1, Hps4, Kif13a, Pikfyve, Pmel, Rab38, Shroom2, Tyrp1
